# spot

Organism: Homo sapiens
Source: Harmonizome dataset GeneRIF Biological Term Annotations
Set type: biological term
Association: gene-biological term associations from literature-supported statements describing functions of genes
Measurement: association by literature curation

Genes (63):
- ABCD1 (ATP binding cassette subfamily D member 1)
- ACE2 (angiotensin converting enzyme 2)
- AICDA (activation induced cytidine deaminase)
- ANKH (ANKH inorganic pyrophosphate transport regulator)
- APOE (apolipoprotein E)
- BRCA1 (BRCA1 DNA repair associated)
- COL7A1 (collagen type VII alpha 1 chain)
- CRYAA (crystallin alpha A)
- DMD (dystrophin)
- DYSF (dysferlin)
- EGFR (epidermal growth factor receptor)
- FGFR1 (fibroblast growth factor receptor 1)
- FGFR2 (fibroblast growth factor receptor 2)
- FGFR3 (fibroblast growth factor receptor 3)
- GBA1 (glucosylceramidase beta 1)
- GH1 (growth hormone 1)
- GHR (growth hormone receptor)
- GLS (glutaminase)
- GNRH1 (gonadotropin releasing hormone 1)
- GPC3 (glypican 3)
- HRES1 (HTLV-1 related endogenous sequence (pseudogene))
- IGF1 (insulin like growth factor 1)
- IHH (Indian hedgehog signaling molecule)
- JAK2 (Janus kinase 2)
- KCNQ1 (potassium voltage-gated channel subfamily Q member 1)
- KCNQ4 (potassium voltage-gated channel subfamily Q member 4)
- KDR (kinase insert domain receptor)
- KIT (KIT proto-oncogene, receptor tyrosine kinase)
- LIPH (lipase H)
- LMNA (lamin A/C)
- MAFB (MAF bZIP transcription factor B)
- MECP2 (methyl-CpG binding protein 2)
- MYH9 (myosin heavy chain 9)
- MYO7A (myosin VIIA)
- NR4A2 (nuclear receptor subfamily 4 group A member 2)
- PDGFRA (platelet derived growth factor receptor alpha)
- PHEX (phosphate regulating endopeptidase X-linked)
- PHF6 (PHD finger protein 6)
- PIGA (phosphatidylinositol glycan anchor biosynthesis class A)
- PIK3CA (phosphatidylinositol-4,5-bisphosphate 3-kinase catalytic subunit alpha)
- PKD2 (polycystin 2, transient receptor potential cation channel)
- PRKCG (protein kinase C gamma)
- PRKN (parkin RBR E3 ubiquitin protein ligase)
- PROP1 (PROP paired-like homeobox 1)
- PSEN1 (presenilin 1)
- PTGS2 (prostaglandin-endoperoxide synthase 2)
- PTPN11 (protein tyrosine phosphatase non-receptor type 11)
- RAB27A (RAB27A, member RAS oncogene family)
- RET (ret proto-oncogene)
- RUNX1 (RUNX family transcription factor 1)
- RUNX1T1 (RUNX1 partner transcriptional co-repressor 1)
- SH2B3 (SH2B adaptor protein 3)
- SIM1 (SIM bHLH transcription factor 1)
- SIM2 (SIM bHLH transcription factor 2)
- SLC7A7 (solute carrier family 7 member 7)
- SRD5A2 (steroid 5 alpha-reductase 2)
- THRSP (thyroid hormone responsive)
- TK2 (thymidine kinase 2)
- TOPBP1 (DNA topoisomerase II binding protein 1)
- TP53 (tumor protein p53)
- TRPS1 (transcriptional repressor GATA binding 1)
- UBIAD1 (UbiA prenyltransferase domain containing 1)
- VEGFA (vascular endothelial growth factor A)
